GO term: synaptic cleft
Species: Canis lupus familiaris
Database: Gene Ontology annotations
Description: The narrow gap that separates the presynaptic and postsynaptic membranes, into which neurotransmitter is released.
Identifier: GO:0043083
Parent terms: is a cellular anatomical structure; part of extracellular region
Aspect: cellular component
Evidence codes: IBA biological aspect of ancestor; IEA electronic annotation

Genes annotated directly (13):
- ADGRB3 (adhesion G protein-coupled receptor B3): is active in, IBA | located in, IEA
- C1QL1 (complement C1q like 1): located in, IEA
- C1QL2 (complement C1q like 2): is active in, IBA; IEA
- C1QL3 (complement C1q like 3): is active in, IBA; IEA
- C1QL4 (complement C1q like 4): is active in, IBA
- C1QTNF3 (C1q and TNF related 3): is active in, IBA
- C22orf39: located in, IEA
- CBLN1 (cerebellin 1 precursor): is active in, IBA; IEA | located in, IEA
- CBLN2 (cerebellin 2 precursor): is active in, IBA
- CBLN3 (cerebellin 3 precursor): is active in, IBA; IEA
- CDH8 (cadherin 8): is active in, IBA | located in, IEA
- EGFLAM (EGF like, fibronectin type III and laminin G domains): located in, IEA
- PRSS12 (serine protease 12): is active in, IBA | located in, IEA

Genes annotated directly: is active in, IEA (6):
APOE, LAMA2, LAMA4, LAMB2, LGI1, LRIT1
